positive regulation of endoplasmic reticulum tubular network organization
Canis lupus familiaris, Gene Ontology annotations

Any process that activates or increases the frequency, rate or extent of endoplasmic reticulum tubular network organization.

Identifier: GO:1903373
Synonyms: positive regulation of endoplasmic reticulum tubular network organisation; positive regulation of ER tubular network organisation; positive regulation of ER tubular network organization; up regulation of endoplasmic reticulum tubular network organisation; up regulation of endoplasmic reticulum tubular network organization; up regulation of ER tubular network organisation
Parent terms: is a positive regulation of organelle organization; is a regulation of endoplasmic reticulum tubular network organization
Regulates: positively regulates endoplasmic reticulum tubular network organization
Aspect: biological process
Evidence codes: IEA electronic annotation

Genes annotated directly (1):
- LNPK (lunapark, ER junction formation factor): involved in, IEA
